# TTN (titin)

Organism: Homo sapiens
Source: KEA3, STRING library
Content: functional partners from STRING

Associated proteins (1675):
A1BG-AS1 ABCA4 ABCC6 ABCC9 ABL1 ABL2 ABLIM1 ABRA ABT1 ACADVL ACE ACHE ACTA1 ACTA2 ACTB ACTBL2 ACTC1 ACTG1 ACTG2 ACTL10 ACTL6A ACTL6B ACTL7A ACTL7B ACTL8
ACTL9 ACTN1 ACTN2 ACTN3 ACTN4 ACTR10 ACTR1A ACTR1B ACTR2 ACTR3 ACTR3B ACTR3C ACTR8 ACTRT1 ACTRT2 ACTRT3 ACVR1B ACVR2A ADAM12 ADAM2 ADAM29 ADCY2 ADGB ADGRF3 ADGRV1
ADORA3 ADPRHL1 ADRA1A ADRA1B ADRA1D ADRA2A ADRA2B ADRA2C ADRB1 ADRB2 ADRB3 AFM AGER AGFG1 AGK AGRN AHNAK AHNAK2 AHSG AIF1 AIF1L AIRE AK1 AK9 AKAP6
AKIRIN2 AKT1 AKT2 AKTIP ALB ALDH1A1 ALDOA ALK ALMS1 ALPK1 ALPK2 ALPK3 AMPD1 AMPH ANK1 ANK2 ANK3 ANKAR ANKEF1 ANKHD1 ANKRA2 ANKRD1 ANKRD10 ANKRD17 ANKRD2
ANKRD23 ANKRD24 ANKRD28 ANKRD36 ANKRD36C ANKRD49 ANKS3 ANKS6 ANO5 ANXA1 ANXA10 ANXA2 ANXA6 ANXA7 APOA1 APOA2 APOB APOBEC2 APOH APP APPL1 AQP4 AR ARFGEF1 ARHGAP24
ARHGEF25 ARHGEF3 ARHGEF40 ARID1A ARID2 ARID5B ARL1 ARL10 ARL13B ARL14 ARL16 ARL8A ARL8B ARPC1A ARSA ASB10 ASB11 ASB12 ASB15 ASB2 ASB4 ASB5 ASB9 ASGR1 ASGR2
ASPH ASPM ASRGL1 ASXL3 ATE1 ATG4A ATG4B ATG4C ATG4D ATL2 ATM ATP13A1 ATP1A1 ATP1A2 ATP1B1 ATP2A1 ATP2A2 ATP2A3 ATP5F1C ATP7A ATP7B AZI2 B3GNT7 BAG3 BARX1
BBOX1 BCCIP BCHE BCL3 BDNF BGN BIN1 BMAL1 BMI1 BMP10 BMP4 BMPR1A BMPR2 BRAF BRCA1 BRCA2 BRD1 BRPF1 BRPF3 BSN BTBD18 BTF3 C16orf96 C1QBP C4BPB
C9orf78 CA1 CA3 CA9 CABP1 CABP2 CABP4 CABP5 CABP7 CACNA1C CACNA1G CACNA1H CACNA1I CACNA1S CACNB1 CACNB2 CACNG1 CACNG4 CACYBP CALB1 CALB2 CALD1 CALHM4 CALM1 CALM2
CALM3 CALML3 CALML4 CALML5 CALML6 CALN1 CALR3 CAMK1 CAMK1D CAMK1G CAMK2D CAMK2G CAMK4 CAMKV CAMSAP1 CAPN1 CAPN10 CAPN11 CAPN12 CAPN13 CAPN14 CAPN15 CAPN2 CAPN3 CAPN5
CAPN6 CAPN7 CAPN8 CAPN9 CAPNS1 CAPS CAPS2 CAPSL CAPZA1 CAPZB CARTPT CASP3 CASP8 CASQ1 CASQ2 CAST CAV3 CAVIN4 CBX2 CBX4 CBX6 CBX7 CBX8 CCDC141 CCDC158
CCDC171 CCDC78 CCIN CCN2 CCND1 CCSER2 CCT3 CD19 CD22 CDC27 CDC42 CDCP2 CDH1 CDH17 CDH2 CDK5RAP2 CDKN2A CDKN2B CEBPD CEL CELF1 CETN1 CETN2 CETN3 CFL1
CFL2 CFP CHD7 CHD8 CHEK1 CHEK2 CHODL CHORDC1 CHP1 CHP2 CHRM2 CHRNA1 CHRNA2 CHRND CHRNG CHST12 CIB1 CIB2 CIB3 CIB4 CIPC CIT CITED4 CKB CKM
CKMT1A CKMT1B CKMT2 CLCC1 CLCN1 CLEC10A CLEC18A CLEC18B CLEC18C CLEC2B CLEC2D CLEC3B CLEC4G CLMN CLPB CLPP CLPX CLXN CMYA5 CNBP CNMD CNN2 CNN3 CNOT1 CNTNAP2
COL11A1 COL1A1 COL1A2 COL22A1 COL28A1 COL3A1 COL4A2 COL4A5 COL5A1 COL5A2 COL6A1 COL6A2 COL6A3 COL6A6 COLEC11 COLQ COMMD10 CORO6 COX7A1 COX7A2 COX7A2L CPSF6 CREBBP CREM CRIP1
CRIP2 CRIP3 CROCC CRP CRPPA CRYAB CS CSF1R CSMD1 CSMD2 CSMD3 CSN1S1 CSPG5 CSRP1 CSRP2 CSRP3 CTAG1A CTAG1B CTBP1 CTBP2 CTDNEP1 CTDP1 CTDSP1 CTDSP2 CTDSPL
CTDSPL2 CTF1 CTLA4 CTNNA1 CTNNA3 CTNNB1 CTSB CTSD CTSL CUL7 CUTA CXCL1 CXCL8 CXCR4 CXCR5 CYCS CYP11B2 DACT1 DAG1 DAPK1 DAPK2 DAPK3 DBI DCHS2 DCLK1
DCLK2 DCLK3 DCN DCTN3 DCUN1D1 DCUN1D2 DECR1 DENND1A DENND1B DES DHFR DHRS7C DIRAS3 DMD DMP1 DMPK DNAH1 DNAH10 DNAH11 DNAH3 DNAH5 DNAH7 DNAH8 DNAJB6 DNER
DNM2 DNMBP DPYSL5 DRC8 DRP2 DSC2 DSC3 DSG2 DSG4 DSP DST DSTN DSTYK DTNA DUSP22 DUSP4 DUX4 DUX4L1 DUX4L7 DUX4L8 DYNC1I1 DYNC2H1 DYNLT1 DYNLT3 DYRK2
DYSF DYTN EAPP ECI2 EDA2R EDAR EDN1 EEF1A1 EEF1A2 EEF1G EEF2 EFCAB11 EFCAB13 EFCAB3 EFCAB6 EFCAB7 EFCAB9 EFHB EGF EGFL6 EGFLAM EGFR EHBP1 EHBP1L1 EHD1
EHD2 EHD3 EHD4 EHMT2 EIF4EBP1 ELN ELOA EMD ENAM ENC1 ENO1 ENO3 EP300 EPB41 EPHA1 EPHA10 EPHB6 EPPK1 ERBB2 ERBB4 ERC1 EVPL EVPLL EWSR1 EYA1
EYA4 EYS EZR F11R F2 F9 FABP3 FADS3 FAM135B FANCL FANCM FAT1 FAT2 FAT3 FAT4 FBN1 FBP2 FBXO32 FBXO33 FBXO40 FBXW7 FCER2 FER FER1L6 FES
FEZ2 FGA FGF2 FGFR1 FGFR2 FGFR3 FGFR4 FGFRL1 FGG FHIP2A FHIT FHL1 FHL2 FHOD1 FHOD3 FKBP1A FKRP FKTN FLII FLNA FLNB FLNC FLRT3 FLT1 FLT3
FLT4 FMN1 FMR1NB FN1 FNDC3A FNDC3B FNDC4 FNDC5 FOS FOXK1 FOXO1 FOXO3 FOXO4 FRAS1 FREM3 FRG1BP FRK FRMPD2 FRMPD4 FSD2 FSIP2 FSTL1 FYN FZD5 GAA
GABRQ GAD2 GAN GAPDH GARIN5B GART GAS2 GAS2L1 GAS2L2 GAS2L3 GATA4 GATA6 GATAD1 GCAT GCG GGN GHR GJA1 GJA10 GJA4 GJA5 GJA9 GJB4 GJB5 GJB7
GJC1 GJC3 GJD2 GJD3 GJD4 GK GMEB1 GMPPB GNAS GNB4 GNE GOT2 GPCPD1 GPD1 GPD1L GPD2 GPN2 GPRIN1 GRPR GSK3A GSK3B GSN GSPT1 GSPT2 GSTA1
GSTA2 GSTA3 GSTA4 GSTA5 GSTM1 GSTM2 GSTM3 GSTM4 GSTM5 GSTP1 GTF3C1 GUCA1A GUCA1B GUCA1C HADHA HAND2 HBA1 HBA2 HBE1 HBS1L HCN4 HDAC4 HEY1 HIBCH HJV
HK1 HMCN1 HMCN2 HMGA2 HOMER3 HOXA2 HOXB4 HOXB7 HOXC4 HP HPCA HPCAL1 HPCAL4 HPGD HPGDS HRAS HRC HRNR HSP90AA1 HSPA4 HSPA8 HSPB1 HSPB2 HSPB3 HSPB6
HSPB7 HSPB8 HSPG2 HTR2B HTT HYDIN IBSP IDH1 IFRD1 IFRD2 IGF1 IGF1R IGF2 IGFN1 IGHMBP2 IGSF1 IGSF22 IKBKB IKZF3 IKZF5 IL1A IL4 IL6 ILK IMPDH2
INS INSR INSRR IPMK IQCB1 ISL1 ITGA7 ITGA8 ITGB1 ITGB1BP2 ITGB5 ITGB6 ITPKB ITPKC ITPR2 IVNS1ABP JPH1 JPH2 JPH3 JUN JUP KARS1 KBTBD12 KBTBD13 KBTBD2
KBTBD3 KBTBD4 KBTBD8 KCNA4 KCND3 KCNE1 KCNE2 KCNH2 KCNH8 KCNIP1 KCNIP2 KCNIP3 KCNIP4 KCNJ10 KCNJ12 KCNJ2 KCNMA1 KCNQ1 KCTD11 KCTD6 KDR KEAP1 KIAA1210 KIDINS220 KIF11
KIF14 KIF16B KIF1A KIF1B KIF1C KIT KLHL1 KLHL10 KLHL12 KLHL13 KLHL14 KLHL15 KLHL17 KLHL18 KLHL2 KLHL20 KLHL21 KLHL22 KLHL23 KLHL24 KLHL25 KLHL26 KLHL27 KLHL28 KLHL29
KLHL3 KLHL30 KLHL31 KLHL34 KLHL35 KLHL36 KLHL38 KLHL4 KLHL40 KLHL41 KLHL5 KLHL6 KLHL7 KLHL8 KLHL9 KLRD1 KMT2C KMT2D KRAS KRT75 KTN1 KY LAG3 LAMA1 LAMA2
LAMA3 LAMA4 LAMB1 LAMB2 LAMB3 LAMB4 LAMP2 LASP1 LCP1 LDB3 LDHA LDHB LEMD1 LENG8 LEO1 LGALS4 LGI1 LHX3 LHX4 LIMA1 LIMD2 LIMK2 LIMS1 LIMS2 LMNA
LMNB1 LMNB2 LMO7 LMOD2 LMOD3 LONRF2 LOX LRGUK LRP1B LRP4 LRRC17 LRRC2 LRRC3 LRRC39 LRRIQ1 LRRK1 LRRK2 LSMEM1 LSP1 LTA LTB LTK LY75 LY75-CD302 LYN
LYSMD3 MACF1 MAD1L1 MAF MAG MAGEA10 MAGEA12 MAGEA3 MAGEA9 MALRD1 MAMDC4 MAP1B MAP2K1 MAP3K21 MAPK1 MAPK3 MAPKAPK2 MAPKAPK3 MAPKAPK5 MAPT MATR3 MB MBL2 MBNL1 MBNL2
MCF2 MDM2 MED13 MED13L MEF2A MEF2C MEF2D MEGF10 MEGF9 MET MEX3D MGAM MIB1 MIB2 MICAL1 MICAL2 MICAL3 MICALL1 MICALL2 MIEF1 MINDY3 MLIP MMP10 MMP2 MMP8
MMP9 MNMIP1 MOS MPHOSPH8 MRAS MROH2B MRTFA MSS51 MST1R MSTN MT-CO1 MT-CO2 MT-CO3 MT-CYB MT-ND2 MT-ND3 MT-ND4 MT-ND4L MT1E MT1X MT2A MTCH1 MTM1 MTMR14 MTOR
MUC16 MUC17 MUC4 MUC5B MUCL3 MUSK MUTYH MYBPC1 MYBPC2 MYBPC3 MYBPH MYBPHL MYC MYF5 MYF6 MYH1 MYH10 MYH11 MYH13 MYH14 MYH15 MYH2 MYH3 MYH4 MYH6
MYH7 MYH7B MYH8 MYH9 MYL1 MYL10 MYL11 MYL12A MYL12B MYL2 MYL3 MYL4 MYL5 MYL6 MYL6B MYL7 MYL9 MYLK MYLK2 MYLK3 MYLK4 MYO10 MYO15A MYO16 MYO18A
MYO18B MYO19 MYO1A MYO1B MYO1C MYO1D MYO1E MYO1F MYO1G MYO1H MYO3A MYO3B MYO5A MYO5B MYO5C MYO6 MYO7A MYO7B MYO9A MYO9B MYOCD MYOD1 MYOF MYOG MYOM1
MYOM2 MYOM3 MYOT MYOZ1 MYOZ2 MYOZ3 MYPN MYRF NACA NANOG NAP1L1 NAP1L2 NAP1L3 NAP1L4 NAP1L5 NAP1L6P NAXE NBR1 NCALD NCAPD3 NCAPG2 NCKAP1L NCS1 NDNF NDUFA10
NDUFA8 NEB NEBL NEDD8 NES NEXN NF1 NFAT5 NFKB1 NFKBIA NKPD1 NKX2-5 NLE1 NME1 NNMT NOC3L NOL3 NOL8 NOS1 NOS1AP NOS2 NOS3 NOTCH1 NOTCH3 NPPA
NPPB NR3C2 NR6A1 NRAP NRAS NSDHL NSMF NTN4 NTNG1 NUB1 NUP210 NWD1 NWD2 OBSCN OBSL1 OCM OCM2 OR13G1 OR1L6 OR2A14 OR2AE1 OR4A47 OR4D1 OR51G2 OR52R1
OR9G1 OTC OTOF PABPC4 PABPN1 PALLD PAM PAN3 PASK PAX3 PAX4 PAX7 PBK PBRM1 PCBD2 PCBP4 PCDHAC2 PCDHGC5 PCLO PCSK9 PDE2A PDE4DIP PDE5A PDGFRA PDGFRB
PDGFRL PDK4 PDLIM1 PDLIM3 PDLIM5 PDLIM7 PDP1 PDP2 PEAR1 PELO PERM1 PEX6 PEX7 PGAM1 PGAM2 PGAM4 PGC PGK1 PGM1 PGM5 PHACTR1 PI16 PIDD1 PIK3CA PIK3R1
PKHD1L1 PKM PKP2 PKP4 PLA1A PLA2R1 PLCB1 PLCB4 PLEC PLEK PLEKHG1 PLEKHG3 PLEKHG4 PLEKHG4B PLEKHH3 PLN PLPPR1 PLS1 PLS3 PLXNA1 PLXNA2 PLXNA3 PLXNA4 PLXNB1 PLXNB2
PLXNB3 PLXNC1 PLXND1 PMEL PML PNCK PNMA2 PNMT PNOC POGZ POLE POLL POMGNT1 POMGNT2 POMT1 POMT2 POP4 POPDC1 POPDC2 POSTN POTEB2 POTEC POTED POTEE POTEF
POTEG POTEH POTEI POTEJ POTEM PPARD PPARG PPARGC1A PPL PPP1CC PPP1R12A PPP1R12B PPP1R12C PPP1R27 PPP1R3A PPP1R9A PPP3CA PPP3CB PPP3R1 PPP3R2 PPP5C PRB2 PRDM10 PRELP PRKAB2
PRKAG2 PRKAG3 PRKCA PRKCI PRKD1 PRKG1 PROC PRR25 PSEN1 PSEN2 PSKH1 PSKH2 PSMD10 PSMD4 PTEN PTGIS PTGS1 PTGS2 PTK7 PTPN11 PTPN12 PTPN22 PTPN7 PTPRA PTPRC
PTPRT PVALB PXN PYGM QKI QTGAL RAB14 RAB34 RAB36 RAB41 RAB6A RAB6B RAB6C RABAC1 RABGEF1 RAC1 RAC2 RAC3 RACK1 RADIL RAG1 RAG2 RAP2B RAPGEF1 RAPSN
RASEF RASGEF1B RASGRF2 RASIP1 RBCK1 RBFOX1 RBL2 RBM20 RBM24 RBM3 RCC1L RCVRN REG1A REM1 REN RET RFX4 RFXANK RGN RHBDL3 RHEB RHO RHOA RHOB RHOBTB1
RHOBTB2 RHOBTB3 RHOC RHOD RHOF RHOG RHOH RHOJ RHOQ RHOU RHOV RIMS1 RIMS2 RING1 RIPK4 RIPOR1 RIPOR2 RNASEL RND1 RND2 RND3 RNF103 ROCK1 ROCK2 ROS1
RP1 RP1L1 RPL3L RPLP0 RPS6 RRAD RRAS2 RSPH3 RTN4 RUVBL1 RUVBL2 RWDD2A RYR1 RYR2 RYR3 S100A1 S100A3 S100A8 SACS SAMD4B SCGN SCN1B SCN2A SCN4A SCN4B
SCN5A SCX SDHA SELE SELENON SELL SELP SERPINA3 SETX SFTPD SGCA SGCB SGCD SGCG SGCZ SGSM1 SGSM2 SHROOM1 SIGLEC1 SIN3A SIX1 SIX4 SLC11A1 SLC11A2 SLC12A8
SLC24A5 SLC25A16 SLC25A20 SLC25A3 SLC25A4 SLC2A4 SLC35F1 SLC3A2 SLC45A2 SLC46A1 SLC8A1 SLIT1 SLIT3 SLITRK1 SLN SLURP1 SMAD2 SMAD3 SMAD4 SMAD9 SMC1A SMC1B SMC2 SMC3 SMC5
SMN1 SMN2 SMPX SMTN SMTNL1 SMTNL2 SMYD1 SMYD2 SNCAIP SNTA1 SNTB1 SNTB2 SOAT2 SOCS1 SOD2 SORBS1 SORBS2 SOS1 SOS2 SOX1 SOX2 SP4 SPATA21 SPECC1 SPECC1L
SPEG SPEN SPHKAP SPOCK3 SPOP SPOPL SPP1 SPTAN1 SPTB SPTBN1 SPTBN2 SPTBN4 SPTBN5 SQSTM1 SRC SREK1 SRF SRL SRPK2 SRPK3 SRSF1 SRSF2 SSPN ST20-MTHFS STAG2
STARD9 STK17A STK17B STK33 STMN1 STRN STUB1 STYK1 STYXL1 STYXL2 SUGP2 SUMO2 SUN1 SUN2 SUSD2 SUV39H1 SVEP1 SVIL SYK SYNC SYNE1 SYNE2 SYNE3 SYNE4 SYNM
SYNPO2 SYNPO2L SYT10 SYT6 TAFAZZIN TANC1 TANC2 TANGO6 TAPBP TAS2R50 TBCE TBX1 TBX18 TBX2 TBX20 TBX22 TBX3 TBX5 TBXT TCAP TCF19 TCF7L2 TCP1 TECTA TEK
TEP1 TESC TEX29 TGFB1 TGFB3 TGFBR1 TGFBR2 TGM6 THBS4 TIE1 TIMM50 TIMP1 TLE3 TLN1 TLN2 TMEM143 TMEM150A TMEM150B TMEM150C TMEM182 TMEM38A TMEM43 TMEM65 TMOD1 TMOD2
TMOD3 TMOD4 TMPO TMSB4X TNF TNFRSF10A TNFRSF25 TNFSF15 TNN TNNC1 TNNC2 TNNI1 TNNI2 TNNI3 TNNI3K TNNT1 TNNT2 TNNT3 TNXB TONSL TOP2A TP53 TP53BP2 TPI1 TPM1
TPM2 TPM3 TPM4 TPR TRAPPC11 TRAT1 TRDN TRIM17 TRIM32 TRIM36 TRIM54 TRIM55 TRIM63 TRIM71 TRIM72 TRIM8 TRIO TRIP12 TRIP6 TRRAP TSC22D2 TSEN54 TSHR TSNAX TSPAN8
TTC17 TTK TTLL4 TTLL5 TTR TWIST1 TXLNB TXN TYR TYRO3 U2AF2 UBA5 UBC UBE2G1 UBE2I UBE2O UBE2S UBLCP1 UCP3 UFSP1 UHMK1 UNC119 UNC119B UNC45A UNC45B
UNC5C UQCRHL USH2A USP13 USP32 UTRN VASN VCL VCP VDAC1 VEGFA VIM VPREB1 VPS13A VPS13B VPS52 VPS72 VRK3 VSNL1 VTN VWA1 VWA5A VWA7 VWCE VWF
WASL WDFY2 WDR7 WDTC1 WEE1 WNT1 WNT10A WNT10B WNT11 WNT16 WNT2 WNT2B WNT3 WNT3A WNT4 WNT5A WNT5B WNT6 WNT7A WNT7B WNT8A WNT8B WNT9A WNT9B WSCD1
WT1 XIRP1 XIRP2 YARS1 YBX1 YIPF1 YIPF2 YIPF7 YWHAQ YWHAZ ZAP70 ZFP64 ZFPM2 ZIC3 ZIC4 ZNF141 ZNF239 ZNF28 ZNF431 ZNF716 ZNF717 ZNF831 ZPLD1 ZRANB2 ZYX
